Organism: Mus musculus
Source: Enrichr library Allen Brain Atlas
Set type: genes expressed above or below the brain average in a brain structure
Resource: http://www.brain-map.org/

Up-regulated or higher (301):
Adarb1, Pla2g1b, Hsf2bp, Scgb1a1, Clmn, Vwce, Adgrf5, Spats2l, Vac14, Fbxl12, C8ORF76, Txk, Nell1, Opn3, Rnf220, Stx2, Gucy2c, Opalin, Rgs8, Ydjc, Cxcl5, Pltp, Ints4, Fkbp10, Lsm11,
Ripply2, Alk, Nek11, Pabpc4l, Gbx2, Prkcd, Stag3, Dipk1c, Plb1, Surf6, Adam30, Il33, Ppie, Hlf, Sema3f, Atpaf1, Amn, Wscd1, Slc6a3, Trpa1, Mlycd, Slc29a1, Gpr4, Elavl2, Zbtb6,
Adgrv1, Mfng, Pdp1, Ribc1, Ahr, Socs6, Scube2, Adcyap1, Abhd16b, Gtsf1l, Crebzf, REG1B, Vwde, Lbr, Lyplal1, Gfra4, Rprm, Thap7, KIAA1804, Arsj, Ero1b, Reep2, Cbln2, Lrtm2, Ift57,
Sh3d19, Il5, Gkap1, Ache, Gc, Dcstamp, Adamts19, Ddc, Pstpip1, Itgae, Phex, Hmx3, Ces5a, Zyg11a, Nr2e3, Lhfpl3, Grin3a, Slc6a16, Btbd16, Mrgprf, Spint1, Arsk, Ntng1, Slc18a2, Chrna4,
Tdp1, Cdk1, Slc22a2, Or51b6, Zdhhc22, Klk10, Tektl1, Adgrf1, Aldh1l1, Rgr, Ddx28, Rrad, Srgap1, Slc17a6, Cavin4, C4ORF47, Gpr12, P2rx7, Dnajc3, Prmt7, Nadsyn1, Ppp3r2, Glce, Edil3, Tsga13,
Trpm6, Lcn8, Recql, Rnf213, Cnksr3, Teddm1a, Irf6, Lypd6b, Epha8, ZNF395, Lrrc8b, Chaf1b, Grb10, Prap1, Sema5a, Cemip2, Vangl1, Tph1, Gpc3, Apold1, Cfap251, Hivep1, Kntc1, Arhgap29, Mobp,
Snx29, Irag1, Otop3, Rab38, Stx5a, Rims3, Bicdl2, Klhl25, Kcnj2, Kirrel1, Slc26a9, Chst3, Xylt2, Lhfpl2, Mboat1, Stxbp6, Cnga2, Fam76b, Fzd5, Syt9, Mex3c, Clcf1, Tanc1, Plekha8, Cd44,
Or52i2, Tmem132c, Tcf7l2, Rpgr, Hephl1, Med12l, Tmprss3, Thoc1, Axin2, Or1j1, Mex3d, C9ORF152, Gtf2h4, Cit, Grid2ip, Rnase12, Slc45a2, Tnnt1, Plekhg1, Pms1, Nck1, Vgll1, Th, Galk2, Gdpd2,
Lss, Tmem163, CLEC18B, Rgs16, Ndc80, Wfdc1, Apcs, Ctla4, Rpl24, Nxph1, Rab37, Iqck, Ptpn3, Dusp12, Ybey, Hes3, Slc25a41, Oxnad1, Olig1, Il12a, Prmt2, Gbp6, Ankrd34c, Zfp14, Ctrc,
Tmem45b, Clptm1l, Nkain2, Slitrk6, Glra3, Amotl1, Ghdc, Fzd9, Ankrd23, Poc1b, Nenf, Shd, Il9r, Nt5e, Maob, Ctps1, Plcxd2, Ngb, Rab3c, Csrp1, Apbb1ip, Ramp3, Srpk3, Cachd1, Oaz3,
Ttll10, Slc25a37, Zfp423, Gk, Dio1, Camsap1, Lypd6, Ltbp1, Sycp1, Krt16, Calb2, Tent5d, Fgf16, Rbms3, Rnase10, Mical2, C4ORF51, Lca5l, Rnaseh2b, Cbln4, Kremen2, Spats1, Plcb4, Ncapg, Epha1,
Wipi1, Rcn2, Gdf11, Nup37, Abca1, Mefv, Recql4, Shisal1, Col15a1, Abhd12b, Spock3, SLCO1B3, Gjc1, Trit1, Disp3, Tlr9, Bpifb3, Tspan2, Pdcd1, Gabra4, Sult1c2, Wdr38, Pou4f3, Bnip2, Trip13,
Rccd1

Down-regulated or lower (300):
Pag1, Ppef1, Bbs10, Slc2a9, Rpap1, Cdca2, Agfg2, Trim24, Foxs1, Lgals3, Trem1, Ranbp6, Tbx15, Btg1, Engase, Scamp4, Psmb6, HIST1H2BI, Chst4, ZNF623, Atl2, Slc44a5, Ccdc80, Baz1a, Hbp1,
Klk14, Has1, Or1d2, Akr1d1, KIAA0101, Seh1l, Fosl2, Rabl3, Hoxc13, Lhx6, Pip5k1b, Gpam, Ifne, Hmbs, Casp4, Capza3, Dhrs7, Dennd4c, Cdc73, Apex2, Ppwd1, Msh5, Sdf2l1, Lep, OR1S1,
Lmnb2, Epyc, Ppargc1b, Pcdhb14, C1galt1, Mageb5, Hscb, Fxyd1, Rnf41, Tnfaip2, Slc30a10, Tor1a, Lrrc36, Gabpb2, Odad1, Lrrc43, Elf3, Krt28, Abhd2, Hoxa6, Smoc2, Msh4, Il2rb, Igsf5, Sfrp1,
P2rx2, Nubp2, Pcdhb5, Cela2a, Tm2d2, Gata6, Irf1, Krt75, Tigd4, Cd22, Liph, Tfap2b, Tnfrsf19, Cxcr2, Bmp3, Rhbdd1, Myorg, Pspn, ADH1C, Thop1, Stard13, ZNF408, Spata13, Hsf2, DEFB116,
Pdia2, Art5, Pjvk, Supt7l, Prss22, Lifr, Vegfd, Armc2, Aox1, Gab2, Gcsh, Boc, Polq, Ckap2l, Rasd2, Pip, Tnip3, Mapkapk3, Hunk, Cisd3, Foxl1, Pdk4, Coq4, Mier3, Cdc14b,
Sec31b, Ccn4, Ptger4, Kbtbd2, Rhbdf2, Nek6, Fkbp11, Klhdc8b, Cnot4, CXORF66, Mrgprx3-ps, Ccdc39, Ssbp3, Morn5, C2ORF81, Vasn, Psen2, C2ORF50, Kcnmb1, Cyb5rl, Tmtc1, Gcc2, Aldh16a1, Suox, Gpx1,
Mpp4, Rgsl1, Anks6, Mrpl24, H1f2, Birc5, Calr3, Hspa14, Cacng1, St8sia4, Cxcl2, Snx11, Fezf1, C20ORF173, C1ORF115, Fhad1, Rps6ka2, Tex22, Amigo3, Slco1c1, Ebf2, Slc67a2, Ly9, Fgf6, Gemin5,
Dynlt4, Tor3a, Msgn1, Gpr6, Sync, Slc35d1, Gpr33, Lipc, Adam29, ZNF362, Foxf1, Otulinl, Psmd12, Islr2, Cdc42bpg, Zfp511, Trmt6, Glg1, Ano9, Grpel2, Miox, Casp8, Cxcr1, Onecut2, Sh3bgrl,
Cfi, Dtymk, Ibsp, Pygm, Dpp3, Scn9a, Uggt2, Sp110, Cflar, Pou2f3, Mid1, Ift74, Nemp2, Lrit2, Bloc1s3, Aste1, Pgm2, Spmip8, Ephx1, Hpcal1, Pak6, Dtl, Gfus, Zbtb24, Entpd2,
OR5J2, Prdx6, Sycp3, Irgc, C1ORF146, Fcho2, Hyls1, Odad3, Slc39a12, Tspan32, Dnase1l1, Sall3, Rapgef6, Ltbp2, Actn4, Rtl4, Katnal2, Dnaja4, Rpp21, Bola1, Sec22a, Zfp82, Fsip1, Tpsg1, Galnt7,
Klf11, Nagk, Blzf1, Wdr46, C11ORF91, Mrgprg, Btg3, Tmem42, Bcl2a1a, Laptm4b, Rnf186, S100a10, Noxo1, Pts, Cep192, C20ORF96, Pcdhgb6, Pigf, Cox4i2, Alppl2, Dennd3, Prlhr, Mbd3l1, Tcof1, Mapk12,
Btk, Palmd, Sox6, Lrrc8a, Pcsk9, Oxa1l, Lhfpl1, Meig1, Cdkal1, Ccdc83, C1ORF228, Hoxd13, Dhx40, Glod5, Rabgap1l, S100a6, Padi1, Or13g1, Cdk5, Mgam, Klhl8, Tbl1x, Sema3a, B3galt1, Krt20

Gene set: liminal part of alar p2
